Organism: Homo sapiens
Source: Comparative Toxicogenomics Database

Marker or mechanism genes (4):
- IL1A (interleukin 1 alpha): PMID 7979221
- TNF (tumor necrosis factor): PMID 7979221
- IL6 (interleukin 6): PMID 7979221
- IL1B (interleukin 1 beta): PMID 7979221

Disease: HIV Wasting Syndrome
Identifier: MESH:D019247
